NONHSAG000099
Homo sapiens, miEAA, NPInter mature

microRNAs (6):
- hsa-miR-192-3p
- hsa-miR-215-5p
- hsa-miR-219a-5p
- hsa-miR-326
- hsa-miR-330-3p
- hsa-miR-4782-5p
